Gene list: negative regulation of actin filament polymerization (GO:0030837)
Species: Caenorhabditis elegans
Database: WormEnrichr library Coexpression Predicted GO Biological Process 2018
Set type: genes predicted for the term from their co-expression with genes already linked to it

Genes (141):
- lin-42 (PAS domain-containing protein;Period protein homolog lin-42)
- act-1 (Actin-1)
- deb-1 (Vinculin)
- soc-2 (Leucine-rich repeat protein soc-2)
- mup-2 (Troponin T)
- dpy-7 (Cuticle collagen dpy-7)
- ile-2 (L-type lectin-like domain-containing protein)
- F43B10.1 (EF-hand domain-containing protein)
- pfn-2 (Profilin-2)
- unc-82 (Protein kinase domain-containing protein)
- let-653 (Protein let-653)
- spon-1 (Spondin-1)
- vha-20 (Renin receptor-like C-terminal transmembrane spanning segment domain-containing protein)
- ptr-4 (SSD domain-containing protein)
- atf-4 (Transcription factor atf-4 homolog)
- agmo-1 (Alkylglycerol monooxygenase)
- C18B2.5 (G domain-containing protein)
- mboa-1 (O-acyltransferase)
- efn-2 (Ephrin RBD domain-containing protein)
- yap-1 (Yes-associated protein homolog 1)
- unc-83 (KASH domain-containing protein;Nuclear migration protein unc-83)
- dhp-2 (Dihydropyrimidinase 2)
- cex-2 (Calexcitin-2)
- lin-1 (ETS domain-containing protein)
- sqt-1 (Cuticle collagen sqt-1)
- eef-1A.2 (Elongation factor 1-alpha)
- zipt-13 (Zrt (ZRT), Irt- (IRT-) like Protein Transporter)
- mig-6 (Papilin)
- C05C8.7 (mannose-6-phosphate isomerase)
- qdpr-1 (Dihydropteridine reductase)
- sdpn-1 (SH3 domain-containing protein)
- ptr-18 (Patched-related protein 18)
- dre-1 (F-box domain-containing protein;F-box protein dre-1)
- sup-12 (RRM domain-containing protein)
- col-76 (Nematode cuticle collagen N-terminal domain-containing protein)
- dpy-18 (Prolyl 4-hydroxylase subunit alpha-1)
- nhl-1 (RING finger protein nhl-1;RING-type domain-containing protein)
- hlb-1 (Liprin-beta homolog)
- mbl-1 (Muscleblind-like protein)
- mab-31 (Male abnormal protein mab-31)
- rgl-1 (Ral guanine nucleotide dissociation stimulator-like 1)
- F26A10.2 (C2H2-type domain-containing protein)
- asg-2 (putative ATP synthase subunit g 2, mitochondrial)
- immt-1 (MICOS complex subunit MIC60-1)
- atgp-1 (Aamy domain-containing protein;alpha-glucosidase)
- unc-98 (Zinc finger protein unc-98)
- gas-1 (putative NADH dehydrogenase)
- gsnl-1 (Gelsolin-like protein 1)
- apm-1 (MHD domain-containing protein)
- Y18H1A.9 (Zinc carboxypeptidase A 1)
- cas-1 (Adenylyl cyclase-associated protein;C-CAP/cofactor C-like domain-containing protein)
- hyl-2 (Ceramide synthase hyl-2)
- zipt-16 (Zrt (ZRT), Irt- (IRT-) like Protein Transporter)
- lon-8 (Protein lon-8)
- lev-11 (Levamisole resistant protein 11;Tropomyosin;Tropomyosin isoforms a/b/d/f;Tropomyosin isoforms c/e)
- glf-1 (Amine oxidase domain-containing protein)
- bre-1 (GDP-mannose 4,6 dehydratase 1)
- egl-13 (HMG box domain-containing protein;Transcription factor egl-13)
- dep-1 (Receptor-type tyrosine-protein phosphatase dep-1)
- rol-6 (Cuticle collagen rol-6)
- ptr-1 (SSD domain-containing protein)
- sdhd-1 (Putative succinate dehydrogenase)
- sqt-2 (Nematode cuticle collagen N-terminal domain-containing protein)
- bar-1 (Beta-catenin/armadillo-related protein 1)
- plpr-1 (Phosphatidic acid phosphatase type 2/haloperoxidase domain-containing protein)
- nekl-3 (Serine/threonine-protein kinase nekl-3)
- har-1 (Hemiasterlin resistant protein 1)
- acy-3 (adenylate cyclase)
- asd-2 (K Homology domain-containing protein;RNA-binding protein asd-2)
- fut-8 (Alpha-(1,6)-fucosyltransferase)
- cysl-1 (Cysteine synthase 1)
- let-4 (Leucine-rich repeat-containing protein let-4)
- eps-8 (SAM domain-containing protein;SH3 domain-containing protein)
- eff-1 (Protein kinase domain-containing protein)
- rpl-23A.1 (Large ribosomal subunit protein uL23A)
- C14H10.3 (Pyridoxal-dependent decarboxylase domain-containing protein 1)
- pat-4 (Integrin-linked protein kinase homolog pat-4)
- sma-5 (Mitogen-activated protein kinase sma-5;Protein kinase domain-containing protein)
- mev-1 (Succinate dehydrogenase cytochrome b560 subunit, mitochondrial)
- sdha-1 (Succinate dehydrogenase)
- asb-2 (ATP synthase F(0) complex subunit B2, mitochondrial)
- ZC190.4 (SAM domain-containing protein)
- phy-2 (Prolyl 4-hydroxylase subunit alpha-2)
- atf-2 (Transcription factor atf-2)
- gid-2 (RING-Gid-type domain-containing protein)
- C38H2.2 (Glycoprotein-N-acetylgalactosamine 3-beta-galactosyltransferase 1)
- acox-1.6 (Acyl-coenzyme A oxidase)
- chw-1 (CHp/Wrch Rho-like protein homolog)
- dpy-13 (Cuticle collagen dpy-13)
- jun-1 (BZIP domain-containing protein;Transcription factor jun-1)
- nhx-9 (putative Na(+)/H(+) antiporter nhx-9)
- kin-2 (cAMP-dependent protein kinase regulatory subunit)
- egl-44 (TEA domain-containing protein;Transcription enhancer factor-like protein egl-44)
- K02G10.5 (Solute carrier organic anion transporter family member)
- unc-52 (Basement membrane proteoglycan;Basement membrane-specific heparan sulfate proteoglycan core protein;Ig-like domain-containing protein)
- cpna-1 (Copine family protein 1)
- unc-115 (Actin-binding lim zn-finger protein limatin involved in axon guidance)
- grd-5 (Ground-like domain-containing protein)
- pat-2 (Integrin alpha pat-2)
- aldo-1 (Fructose-bisphosphate aldolase 1)
- unc-53 (Adapter protein unc-53;Calponin-homology (CH) domain-containing protein)
- F54D1.6 (uncharacterized protein)
- his-71 (Histone H3.3 type 1)
- acn-1 (Inactive angiotensin-converting enzyme-related protein)
- dpy-3 (Nematode cuticle collagen N-terminal domain-containing protein)
- tdo-2 (Tryptophan 2,3-dioxygenase)
- got-1.2 (Aspartate aminotransferase, cytoplasmic)
- tfg-1 (Protein tfg-1)
- T04B8.5 (Solute carrier family 12 member 9)
- ftt-2 (14-3-3 domain-containing protein;14-3-3-like protein 2)
- C14B9.2 (putative protein disulfide-isomerase A4)
- B0198.3 (Protein kinase domain-containing protein)
- pfut-1 (GDP-fucose protein O-fucosyltransferase 1)
- lgc-27 (Neurotransmitter-gated ion-channel ligand-binding domain-containing protein)
- egl-15 (Myoblast growth factor receptor egl-15;receptor protein-tyrosine kinase)
- meic-1 (Gamma-tubulin complex component)
- alp-1 (LIM zinc-binding domain-containing protein;PDZ and LIM domain protein Zasp)
- exc-7 (RRM domain-containing protein)
- F36F2.1 (Actin-binding Rho-activating protein)
- tsp-14 (Tetraspanin-14)
- shn-1 (Protein shank)
- tag-343 (RNA polymerase II-associated factor 1 homolog)
- dpy-4 (Nematode cuticle collagen N-terminal domain-containing protein)
- cri-2 (Putative metalloproteinase inhibitor tag-225)
- rrc-1 (GTPase-activating protein rrc-1)
- dpy-2 (Cuticle collagen dpy-2)
- blmp-1 (B lymphocyte-induced maturation protein 1 homolog)
- exc-5 (DH domain-containing protein)
- F11E6.8 (Protein kinase domain-containing protein;Serine-threonine/tyrosine-protein kinase catalytic domain-containing protein)
- mlt-10 (Molting protein mlt-10)
- set-30 (MYND-type domain-containing protein)
- haf-4 (ABC-type antigen peptide transporter)
- srf-3 (UDP-galactose/UDP-N-acetylglucosamine transporter srf-3)
- lpr-6 (LiPocalin-Related protein)
- kgb-1 (GLH-binding kinase 1)
- dpy-11 (Thioredoxin-related transmembrane protein 1)
- myrf-1 (Myelin regulatory factor homolog 1, N-terminal)
- bus-4 (N-acetylgalactosaminide beta-1,3-galactosyltransferase)
- bus-8
- mnr-1 (Menorin)
- peb-1 (FLYWCH-type zinc finger-containing protein peb-1)
